# Ciliated Epithelial cell - Uterus

Organism: Homo sapiens
Source: Enrichr library HuBMAP ASCTplusB augmented 2022
Set type: marker genes of a cell type
Resource: https://hubmapconsortium.github.io/ccf-asct-reporter/

Genes (104):
- TUSC1 (tumor suppressor candidate 1)
- HEXD (hexosaminidase D)
- TTLL3 (tubulin tyrosine ligase like 3)
- GALNT18 (polypeptide N-acetylgalactosaminyltransferase 18)
- GNG11 (G protein subunit gamma 11)
- ZNF771 (zinc finger protein 771)
- HYAL2 (hyaluronidase 2)
- PDE8B (phosphodiesterase 8B)
- DKK3 (dickkopf Wnt signaling pathway inhibitor 3)
- TMEM220 (transmembrane protein 220)
- TMEM129 (transmembrane protein 129, E3 ubiquitin ligase)
- STUB1 (STIP1 homology and U-box containing protein 1)
- CCNQ (cyclin Q)
- ITFG2 (integrin alpha FG-GAP repeat containing 2)
- ZNF511 (zinc finger protein 511)
- QTRT1 (queuine tRNA-ribosyltransferase catalytic subunit 1)
- ECM2 (extracellular matrix protein 2)
- RASSF5 (Ras association domain family member 5)
- TINF2 (TERF1 interacting nuclear factor 2)
- ECSIT (ECSIT signaling integrator)
- MRPL38 (mitochondrial ribosomal protein L38)
- GSDMD (gasdermin D)
- HDHD5 (haloacid dehalogenase like hydrolase domain containing 5)
- SCAND1 (SCAN domain containing 1)
- FOXJ1 (forkhead box J1)
- PANK4 (pantothenate kinase 4 (inactive))
- FAM89B (family with sequence similarity 89 member B)
- ZNF205 (zinc finger protein 205)
- THYN1 (thymocyte nuclear protein 1)
- ACOT8 (acyl-CoA thioesterase 8)
- REX1BD (required for excision 1-B domain containing)
- CDC34 (cell division cycle 34, ubiquitin conjugating enzyme)
- SLC39A13 (solute carrier family 39 member 13)
- CERS4 (ceramide synthase 4)
- MAP6 (microtubule associated protein 6)
- ARMCX1 (armadillo repeat containing X-linked 1)
- TWF2 (twinfilin actin binding protein 2)
- NT5C (5', 3'-nucleotidase, cytosolic)
- OGFOD2 (2-oxoglutarate and iron dependent oxygenase domain containing 2)
- PYGM (glycogen phosphorylase, muscle associated)
- KCTD6 (potassium channel tetramerization domain containing 6)
- NEK3 (NIMA related kinase 3)
- TRPV2 (transient receptor potential cation channel subfamily V member 2)
- RNF166 (ring finger protein 166)
- SNAP47 (synaptosome associated protein 47)
- NBPF8 (NBPF member 8)
- BBLN (bublin coiled coil protein)
- CCDC149 (coiled-coil domain containing 149)
- PEX6 (peroxisomal biogenesis factor 6)
- ROBO3 (roundabout guidance receptor 3)
- FAXDC2 (fatty acid hydroxylase domain containing 2)
- KLHL3 (kelch like family member 3)
- TINAGL1 (tubulointerstitial nephritis antigen like 1)
- TIMM44 (translocase of inner mitochondrial membrane 44)
- BDH2 (3-hydroxybutyrate dehydrogenase 2)
- STRA13
- OAF (out at first homolog)
- TMEM44 (transmembrane protein 44)
- CPLANE2 (ciliogenesis and planar polarity effector complex subunit 2)
- CHKB (choline kinase beta)
- NRARP (NOTCH regulated ankyrin repeat protein)
- EXOC3L2 (exocyst complex component 3 like 2)
- CHRM3 (cholinergic receptor muscarinic 3)
- VPS26B (VPS26 retromer complex component B)
- HAUS7 (HAUS augmin like complex subunit 7)
- VWA1 (von Willebrand factor A domain containing 1)
- REEP1 (receptor accessory protein 1)
- TAX1BP3 (Tax1 binding protein 3)
- INPP5E (inositol polyphosphate-5-phosphatase E)
- BAD (BCL2 associated agonist of cell death)
- DHRS1 (dehydrogenase/reductase 1)
- RNASEH2C (ribonuclease H2 subunit C)
- TNIP2 (TNFAIP3 interacting protein 2)
- FIS1 (fission, mitochondrial 1)
- CUEDC1 (CUE domain containing 1)
- IDH3G (isocitrate dehydrogenase (NAD(+)) 3 non-catalytic subunit gamma)
- GEMIN8 (gem nuclear organelle associated protein 8)
- DUT (deoxyuridine triphosphatase)
- NTHL1 (nth like DNA glycosylase 1)
- SELENOH (selenoprotein H)
- TIMM29 (translocase of inner mitochondrial membrane 29)
- PFDN4 (prefoldin subunit 4)
- HEYL (hes related family bHLH transcription factor with YRPW motif like)
- SLC27A3 (solute carrier family 27 member 3)
- SNPH (syntaphilin)
- MPG (N-methylpurine DNA glycosylase)
- TPPP3 (tubulin polymerization promoting protein family member 3)
- FAM219B (family with sequence similarity 219 member B)
- GLI4 (GLI family zinc finger 4)
- AC027612.6
- FAM43A (family with sequence similarity 43 member A)
- ACAD8 (acyl-CoA dehydrogenase family member 8)
- TTLL11 (tubulin tyrosine ligase like 11)
- GORASP1 (golgi reassembly stacking protein 1)
- YJU2 (YJU2 splicing factor homolog)
- ACAD10 (acyl-CoA dehydrogenase family member 10)
- SLC66A3 (solute carrier family 66 member 3)
- ARHGEF25 (Rho guanine nucleotide exchange factor 25)
- RAP2C (RAP2C, member of RAS oncogene family)
- MINDY1 (MINDY lysine 48 deubiquitinase 1)
- JDP2 (Jun dimerization protein 2)
- CIMAP3 (ciliary microtubule associated protein 3)
- CENPT (centromere protein T)
- EPCAM (epithelial cell adhesion molecule)
